GO term: acetyl-CoA carboxylase activity
Species: Saccharomyces cerevisiae S288C
Database: Gene Ontology annotations
Description: Catalysis of the reaction: ATP + acetyl-CoA + HCO3- = ADP + phosphate + malonyl-CoA.
Identifier: GO:0003989
Parent terms: is a CoA carboxylase activity
Aspect: molecular function
Evidence codes: EXP inferred from experiment; IBA biological aspect of ancestor; IEA electronic annotation; IGI genetic interaction; IMP mutant phenotype; ISS sequence or structural similarity; RCA reviewed computational analysis

Genes annotated directly (2):
- ACC1 (acetyl-CoA carboxylase ACC1): enables, EXP PMID:12663926; IMP PMID:8098706; IEA; IBA; 2 more
- HFA1 (acetyl-CoA carboxylase HFA1): enables, IGI with ACC1 PMID:14761959; IEA; IBA; RCA (part of fatty acid biosynthetic process; occurs in cytosol; has input hydrogencarbonate; has input ATP(4-); has input acetyl-CoA(4-)); 2 more
